DNA replication, synthesis of primer
Sus scrofa, Gene Ontology annotations

The synthesis of a short nucleotide polymer using one strand of unwound DNA as a template. The product is usually a RNA molecule between 4-15 nucleotides long that provides a free 3'-OH that can be extended by DNA-directed DNA polymerases. In certain conditions, for example in response to DNA damage, some primases synthesize a DNA primer.

Identifier: GO:0006269
Parent terms: is a RNA biosynthetic process; part of DNA-templated DNA replication
Aspect: biological process
Evidence codes: IBA biological aspect of ancestor; IEA electronic annotation

Genes annotated directly (2):
- PRIM1 (DNA primase subunit 1): involved in, IEA; IBA
- PRIM2 (DNA primase subunit 2): involved in, IEA; IBA

Genes annotated directly: involved in, IEA (5):
HELB, POLA1, POLA2, PRIMPOL, TWNK
